Organism: Homo sapiens
Source: MSigDB 2026.2.Hs, Human Phenotype Ontology

Members (152):
MED12, ODC1, ANK1, HSD3B7, TSHB, SLCO1B1, IL12A, ZNF699, UROS, SLC2A2, EPB42, TSHR, KMT2D, RNU4ATAC, KIF23, AMACR, PIEZO1, NPHP3, ALG8, RHAG, OSTM1, ROBO1, TMEM63B, CASK, SEMA7A,
TPO, IRF5, ALDOB, SPTB, TMEM67, VIPAS39, KLF1, HK1, TNPO3, BAAT, PAX8, SLC2A1, LBR, G6PD, POMC, AKR1D1, DGUOK, ABCB4, MTTP, GPI, IGF1, EIF2AK3, TRMU, SLC26A4, ADK,
NKX2-5, TNFSF15, NEK8, SERPINA1, NT5C3A, NR1H4, SLC35A2, SPIB, ABCC2, UGT1A1, SLC17A5, PEX14, GSR, IYD, RHD, LYN, MYO5B, PSKH1, RFX6, DCDC2, CDAN1, WDR35, DUOXA2, VPS50, GYPC,
FBP1, RACGAP1, FOCAD, IFT56, SC5D, SLC4A1, ATP8B1, SLC5A5, SPTBN1, IL27RA, PEX1, ALDOA, GLI2, GBA1, UBR1, PEX19, CYP7B1, HMOX1, TFAM, PGK1, NAA10, PKHD1, IARS1, IL12RB1, SEC63,
TG, SPTA1, LRP5, ABCD3, GLRX5, PEX2, CHASERR, FH, FARSB, HMBS, PKLR, KCNN4, RHCE, OTC, TCEAL1, CPT2, HBB, MPV17, KIF12, POLG2, PRF1, SLCO1B3, VPS33B, SLC25A13, ATP7B,
CPOX, PRKCSH, MMEL1, CHD8, UBE2A, NKX2-1, EPB41, OTX2, LIPT1, GPX1, SLC51A, WDR83OS, SLC19A1, SLC10A1, FOXE1, RNU6ATAC, PIGA, PNPLA6, DUOX2, ABCB11, SERAC1, SLC30A10, GATA1, POU2AF1, PAFAH1B1,
INSR, PFKM

Gene list: HP_ABNORMAL_CIRCULATING_BILIRUBIN_CONCENTRATION
Abnormal circulating bilirubin concentration
Exact source: HP:0033479
